Organism: Xenopus laevis
Source: Gene Ontology annotations
Aspect: biological process
Evidence codes: IMP mutant phenotype; ISS sequence or structural similarity

Genes annotated directly (1):
- ppp1cc.L (protein phosphatase 1, catalytic subunit, gamma isozyme L homeolog): acts upstream of or within, IMP PMID:17448463

Genes annotated directly: acts upstream of or within, ISS (4):
- ppp1cc.S (protein phosphatase 1, catalytic subunit, gamma isozyme S homeolog)
- reep3.L (receptor accessory protein 3 L homeolog)
- reep3.S (receptor accessory protein 3 S homeolog)
- reep4.S (receptor accessory protein 4 S homeolog)

GO term: mitotic nuclear membrane reassembly
The mitotic cell cycle process involving ESCRTIII that results in reformation of the nuclear envelope after mitotic nuclear division. In organisms undergoing closed mitosis this involves resealing or 'repair' of the nuclear envelope in the nuclear bridge.
Identifier: GO:0007084
Parent terms: is a nuclear membrane reassembly; is a mitotic nuclear membrane organization
